Organism: Homo sapiens
Source: Harmonizome dataset GeneSigDB Published Gene Signatures
Set type: PubMedID
Association: gene-PubMedID associations by PubMedID of publication reporting gene signature
Measurement: association by data aggregation

Genes (1008):
CYP2J2, DNAJA4, ZFHX3, NSUN3, EDNRA, CYP11B1, SAP18, DNAJB9, GP1BB, TAS2R40, RBBP6, TMEM25, SLC9C2, CCSAP, CLCNKB, ADCY5, GSTM4, NIPSNAP3B, PAGE2B, TRIM54, FXYD1, DYSF, HEPH, NR1I2, RHOQ,
CHRM2, PDGFD, TMOD1, ADRB2, DAAM1, ENO3, SHB, CSNK1E, GMPR, SYPL2, LINC00472, MB, ADCY6, ACAA1, SAA4, SGIP1, KBTBD8, CPEB4, COMMD8, FBXL7, GPR146, AFF3, MARK1, USH2A, RGS18,
CPEB2, MOCS2, LIPC, UFD1, DSTN, PDLIM5, NICN1, DMAC1, SBDS, STAT4, LIN9, SART1, GNAL, CYFIP2, MARK4, FDX1, SLC1A4, TSPAN2, CLIC5, NRIP2, ACACB, H2AC11, NFIC, CACNB1, SPRY2,
LIX1L, SLC4A3, CES2, EPM2AIP1, NKX2-8, KCTD1, PRICKLE1, TMEM127, FZD1, S1PR3, BZW2, BMPR2, TNNI3, HBEGF, RNF14, DES, STRIP2, CMYA5, SPINK4, SLC25A4, UPB1, CABCOCO1, MTARC2, RABEP2, DPY19L4,
MTFR1L, LIN7B, CACNA1G, TMPRSS3, C10orf71, GATA4, LYSMD2, C8A, FYCO1, TRAK2, RIGI, SFXN4, NR3C1, LRRC23, DNAJB4, KLHL41, BPIFA1, KBTBD3, MLYCD, NPPA, PEA15, ATP5MC1, EXOC6, SFRP1, PRKAG2,
SNCA, ATP1B1, PHF20L1, ZNF174, XPO4, RHOC, PTP4A3, LURAP1, LRRC2, COL18A1, VPS35, SPTA1, ACO2, GPC1, EPHB3, OIT3, DUSP3, RYR2, CAB39L, PPIC, TSC22D1, SLC4A4, HSPB8, MTHFR, PDK4,
FBXO32, FBN2, COL9A1, MRRF, MGST2, PDLIM3, RNF6, LIMS2, NES, WNT5B, NFIA, MACROH2A1, ABLIM1, H2AC6, FGF10, FBXL17, ACSL1, MYL2, C1orf53, STK39, SYNJ1, RIN2, ISLR, TCL6, FRMD5,
CYP2W1, USP18, ENPP4, NKX3-1, PALLD, CSRP3, TSPAN7, FOLR2, LSMEM2, TACC2, PPM1K, RASSF5, CAV2, TNNI3K, NEBL, DOK4, ST7, QKI, SSH2, TSC22D3, CDK10, ACTA2, NDRG4, RTN4RL1, ANXA7,
MYO18A, SIDT1, PDLIM2, ST3GAL1, STARD4, CALCOCO1, KIF12, ENPEP, CRIP2, PIN4, SNAPC3, DPF3, MFN2, TM2D1, ELP5, DGCR6, SLC8A3, MMP15, MASP1, MYOM2, DYNLT3, CLEC4A, PPFIA4, PPP2R3A, UNC5B,
PPP1R13B, NMNAT1, ITGB1, BRD8, BPNT2, ARMH4, WASHC3, TNNT2, PPP1R3C, ZNF626, RASSF4, PAF1, RHOBTB3, GPD1L, COQ6, SORCS1, MLF1, WNT2, ZNF76, AK1, CPT1A, COX20, ADAMTSL2, SMPX, HSPB1,
SCN2B, HSPB7, ETV5, ARHGAP26, HDAC9, C9orf50, MTUS1, WNT16, MOAP1, STK38L, SRI, ADAM19, ASB4, RIT1, EPHA4, TMEM62, CACNB2, PALM2AKAP2, PPP1R3A, VWA8, TDRD6, NME5, NDUFB6, EFEMP2, ASB2,
ACTN2, TBX20, TBX2, BMP7, SMAD7, ANK2, BTG1, KPNA5, KCNJ8, ADAMTS5, NUP98, LYZ, CALD1, REEP1, PRG4, TANC1, ADPRHL1, RUNX1, TCAP, FBLN2, OBSCN, TPD52L1, AAK1, KCNH7, SLC25A12,
SH3RF2, MYL4, BMP5, FRMD3, HSPA6, NDFIP2, SYNPO2, PLA2G12A, LRRC49, NRTN, TBX3, RASGRP3, EMILIN2, MATCAP2, DACT1, AGO4, CAST, ZNF181, DIRAS3, HRC, GEM, PCBD1, SPR, MEF2C, PLAAT1,
RNF150, ISOC1, ATAD1, ACADL, JAZF1, ICA1, KLHDC2, NDUFC2, SMYD1, SYNPO2L, MXRA7, EHD3, ETNK1, ATP6V1G2, ETFB, AKAP6, NUDT9, INKA2, SYNGR1, PNKD, MICU2, HSPB2, TEAD3, DIP2A, PLCL2,
DCUN1D1, ATP5MJ, CDH10, MRPL57, POPDC3, CCR6, SLC6A9, DNAAF4, CORIN, CORO6, METTL25, HTR4, LHX8, LMBRD2, ARG1, CYP2E1, TTN, CXCL12, ABCC9, DERL3, MPPED2, MSRB3, PDLIM7, SNTA1, KGD4,
SCMH1, EDA2R, CAMK2B, RRAGD, NKX2-5, CTNNA3, ABAT, GUCA1C, EXTL1, LBH, ITGA10, BORCS7, POMZP3, GCNA, PCDH20, FBXO3, SPTBN5, TNIK, ADH1A, DYNLT1, CYP27A1, PWWP3B, DGCR6L, ITGAV, DCLK2,
ZNF200, PFKM, UNC45B, TESC, KCNH2, LY6G6C, ITIH5, CADPS2, SSPN, SH3GL3, SH3GLB1, PTPN21, COL22A1, CERT1, CELSR1, PCDHA12, RXRG, ADAM28, CADPS, CDADC1, ZNF32, NDUFB5, GPR22, GON7, IL6ST,
AMHR2, SLC45A2, TEX261, ATOH8, BTN2A1, PDK2, H4C8, MMD, CASQ1, LMNA, LGALS3, FABP3, TCP10L, MSX2, GUCY1A2, ADGRB2, GLRX2, FBXO9, CKMT2, LANCL2, TMEM255A, LRRC10, LCN12, WDR31, CAVIN2,
H1-2, SLC30A3, PTPRE, ARHGAP1, TIPARP, ANTXR2, FILIP1, MEIS2, LCE1D, LMOD1, C9orf152, LDB3, PAM, ALDH3A2, TRH, SLC12A8, HAGH, PLCL1, ATP2B1, ARHGAP24, CYB5R1, CCNDBP1, TXLNB, RBPMS, JAML,
REEP3, TRIM55, GDF10, PNMT, CEACAM6, DCDC2, TP53I3, GCK, SLC6A4, ATP5MC3, MOCS3, FGF16, PLPP7, EIF1B, LNPEP, CPNE5, ARMCX3, ELMOD2, RNF103, DCTN6, ZDHHC21, VPS13A, L3MBTL4, PFKFB2, LRRC8C,
ST3GAL6, MEF2D, MFSD1, PLA2G4C, SLCO3A1, UGT2B17, SLC39A8, LACTB2, TLCD4, CCDC69, GAS6, KEL, PSD3, GRM8, ENTPD2, ZFYVE16, DUSP10, OSBP2, ATOSA, FHL2, POLR3GL, ABTB2, PYGB, PCDHB7, AGL,
BMP2, GOLGA1, SGCA, GRM5, CFC1, RARB, ADGRG6, BTBD1, SLMAP, SMAD6, CCDC68, LYL1, KLHL13, FGF18, IL1RAP, PCNA, LHFPL2, KLHDC8B, CRHBP, DNAJC19, MYH11, FNTB, ITGB1BP2, AOPEP, SUCLA2,
ASF1A, TDRD5, SORBS1, SLC25A30, HSDL2, ABCA5, DNAJB2, RGN, PAG1, AP5S1, ZNF677, PRNP, OR5I1, SPX, EIF1AY, SPTBN1, ATP5PF, OGN, REEP5, LINC02905, PPARGC1A, ATP1B4, CRTAP, IRX3, MBNL1,
SPINK1, SLC2A11, SERTAD1, NPPB, SYDE1, ACADSB, RGS5, CISH, TRPC3, TNNC1, KCNJ11, IRX5, PAK4, PRDM8, TNK2, COL4A3, GARIN3, MTCH2, DTNA, ADAM11, SPTB, SLC20A2, ILK, GPX3, SLC8A1,
KCNMB1, RERG, ETNPPL, KTN1, COMMD1, DGLUCY, DPY19L2, DMD, MAN1C1, STX11, HACD1, GADD45A, FLNC, ACOT11, MEIS1, LYZL4, PACS1, PKIG, STAMBPL1, KATNAL1, RRAGB, TPM2, PDE4D, IL17B, TGFB2,
TRIM29, NEXN, SHD, SORBS2, SORT1, DUSP26, GPR158, H2BC12L, TCEAL1, TSSK3, CASZ1, SCHIP1, ATP2B4, PPP1R14C, USP2, LSP1, AQP12A, CRY2, SULT1B1, PFKP, APOBEC3F, MAPK4, AGO3, MAP4, FSHR,
EPS15, FREM1, H2BC11, CNN1, MIR1915HG, SLC25A20, GATA5, USP16, MYL7, MFAP3, KCNE2, ESRRB, KLHL4, ZNF568, ASPH, LRRC73, ASB8, TMEM47, SHBG, IDH2, NDRG2, TGFB1I1, CCDC62, ETFDH, ATP6V1D,
RAB21, ADSS1, FZD8, LINC00574, DDX17, EPM2A, EEF1A2, PLEKHA6, MYBPHL, FAM78A, SYTL3, COX14, RAB37, KLHL2, MMP11, DMPK, SLA, MEF2A, PAIP1, TMEM117, UGT2B4, SMAD9, PGM5, ZNF69, RANBP6,
PLEKHA7, MYOM3, KCNIP4, ZP3, ABCC5, CAMK2D, AEBP1, UACA, SPRR1B, LMO3, KCNJ5-AS1, SNAP91, RAB9B, ABHD18, SCAND2P, DEPP1, NEURL2, IRX4, COL2A1, TSPAN32, GNL3, TFEB, PPP1R12B, CRIP1, NTRK1,
HSPA1A, CYP2C8, COLQ, MTHFD2L, ABCA6, POLN, NREP, PROS1, A2M, APOBEC2, PDK1, PLN, MYH6, NDUFA6, FECH, RGS9, CPEB3, NFKBIZ, EPB41L3, CTSB, NFYB, ZNF436, SAA1, H2AC7, OR1J1,
RAPGEF4, FAM99A, VASH1, PDE4C, C1orf105, NDUFA5, CCL4L1, TMEM41A, CREG1, RDH10, FHOD3, EVC, TPO, SMARCD3, CPE, NSD2, KLHL3, AJUBA, SLC31A2, NCOA4, TBX5, DHRS9, RGS9BP, ATXN1, RCSD1,
VIPR2, CYCS, TCTA, ATP2A2, MDH1, E2F8, NDUFB3, HSPB3, BRINP3, SH3BGR, SPATA18, MGLL, DOCK9, SUSD1, SLC5A1, SEC61A2, FAHD1, NCAM1, CEP83, ATP1A1, ETFA, SELENOH, ARL6IP5, FBXL4, GNAO1,
OXCT1, YPEL2, HCG27, CSAG2, FOXD4L1, C6, P3H2, RIC3, PLEKHO1, MYL3, DKK3, PIWIL4, HECTD2, AGT, TYR, CARD14, ASAH1, PGAM2, NR1D2, INPP5A, TECTA, ZNF154, LBR, HSPA1L, PRKAA2,
CAP2, GHITM, CLCNKA, TRMU, AMY2B, RWDD1, KLRG1, ACOT2, PLA2G5, JAK2, MYOCD, ZNF3, GATM, NUDT13, TM6SF1, SEL1L, NDUFS1, PCDHB10, CMC2, SUPT20H, MPC1, BAMBI, SIPA1L2, GFOD1, SVIL,
ASB10, ESRRG, TP53INP2, DCBLD2, PPP1R15A, SORCS3, PRSS35, PHTF2, IKBKE, ACTR10, POPDC1, CAMK2A, ZMYND11, CYP7B1, FBXO22, CDKN1A, MSRA, EPHA2, CPT1B, FCHO2, COMMD3, SC5D, CMKLR2, PAX9, FGF9,
ALPK3, PKP2, MRAS, PPP1R3F, KCNJ5, BAG3, TGM2, MTSS1, ADORA1, ZDHHC2, BCAP29, MPPE1, MYOM1, CD58, CTF1, PASD1, TRPC1, COX7B, SLC16A7, ABCA9, USP46, KIFAP3, CD36, MICAL2, DGKI,
NKIRAS1, ART3, SLC26A9, PHACTR3, TCP11L2, FBH1, GRK3, BNIP2, LMO7, ZCWPW1, SLC26A7, PARP3, CLK1, KIAA0319, RPE65, IDH3A, LZIC, SH3BGRL, CDH2, FRY, PROX1, RASL10B, HCN4, DECR1, TLL2,
MAPRE3, NKG7, MAGI1, CRYAB, FAM81A, CAPZA2, FCER1A, NHERF4, TMEM245, GPT, SMYD2, MYO18B, FRK, ABCB10, DNAJB11, TMEM71, CASQ2, TDRD9, AKAP13, TNNI1, ACYP2, IL17D, HCN1, MYH7, PRKY,
GDF2, ACE2, NRXN1, ABCA8, COL21A1, COX6A2, LRRFIP2, ABRA, EDA, MITF, CACFD1, ZNF540, LRRC75A, MIR99AHG, CST5, USP15, KALRN, LAMA2, NNT, JOSD2, KCNC3, MGST3, TPM1, FSD2, NFYC,
CYP39A1, MPC2, ANKRD1, ZFP3, GAMT, PCGF5, GOT1, H2BC21, TMEM106C, LRRC39, NFIB, TCEA3, CNTN6, YAF2, DLC1, WDR45, NIPSNAP2, ACOX2, CAPN3, VAPB, MYL9, DYRK4, JPH2, PPP1R3D, POPDC2,
PTGER3, PIP5K1B, CAV3, LAMB2, DUSP13B, RRAD, C7, PAQR6

Gene set: 19658189-TableS3
Study: PMID:19658189
Link: http://genesigdb.org/genesigdb/signaturedetail.jsp?signatureId=19658189-TableS3
